Compounds and their targets, Probes & Drugs
Organism: Homo sapiens

AJMALINE: AMPC (biochemical pActivity 4.35)
N-acetyl-D-Glucosamine: AMPC (biochemical pActivity 4.35)
WAY-602114: AMPC (biochemical pActivity 4.35)
WAY-623485: AMPC (biochemical pActivity 4.35)
WAY-351766: AMPC (biochemical pActivity 4.35)
Oxypeucedanin hydrate: AMPC (biochemical pActivity 4.35)
Orthocetamol: AMPC (biochemical pActivity 4.35)
PD226262: AMPC (biochemical pActivity 4.35)
PD227722: AMPC (biochemical pActivity 4.35)
PD242750: AMPC (biochemical pActivity 4.35)
WAY-308239: AMPC (biochemical pActivity 4.35); ALDH1A1 (biochemical pActivity 4.6)
CL-268144: AMPC (biochemical pActivity 4.35); CHRNA7 (cellular pActivity 5.3)
estriol: AMPC (biochemical pActivity 4.35); CYP51 (biochemical pActivity 4.0)
WAY-326897: AMPC (biochemical pActivity 4.35); IMPA1 (biochemical pActivity 6.5)
NSC23005: AMPC (biochemical pActivity 4.35); LEF (biochemical pActivity 5.3)
PD227522: AMPC (biochemical pActivity 4.35); LMNA (biochemical pActivity 8.49); RORC (biochemical pActivity 4.9)
WAY-350147: AMPC (biochemical pActivity 4.35); MAPT (biochemical pActivity 4.55)
PD226486: AMPC (biochemical pActivity 4.35); NS1 (biochemical pActivity 4.7); LMNA (biochemical pActivity 7.9)
PD233266: AMPC (biochemical pActivity 4.35); RORC (biochemical pActivity 4.45); FBA (biochemical pActivity 5.4)
PD228422: AMPC (biochemical pActivity 4.35); RORC (biochemical pActivity 4.9); KDM4E (biochemical pActivity 7.45)
PD228500: AMPC (biochemical pActivity 4.35); TGR (biochemical pActivity 4.3)
(S)-Mandelic Acid: AMPC (biochemical pActivity 4.4)
PD071151: AMPC (biochemical pActivity 4.4)
WAY-628654: AMPC (biochemical pActivity 4.4)
WAY-335405: AMPC (biochemical pActivity 4.4)
PD197103: AMPC (biochemical pActivity 4.4)
PD226929: AMPC (biochemical pActivity 4.4)
PD230685: AMPC (biochemical pActivity 4.4)
PD232098: AMPC (biochemical pActivity 4.4)
PD232778: AMPC (biochemical pActivity 4.4)
PD233414: AMPC (biochemical pActivity 4.4); ATM (biochemical pActivity 5.5)
WAY-335318: AMPC (biochemical pActivity 4.4); EIS (biochemical pActivity 7.05)
CL-324169: AMPC (biochemical pActivity 4.4); IMPA1 (biochemical pActivity 4.95)
PD231889: AMPC (biochemical pActivity 4.4); KMT2A (biochemical pActivity 5.05); MEN1 (biochemical pActivity 5.05)
PD232560: AMPC (biochemical pActivity 4.4); LMNA (biochemical pActivity 6.38); TP53 (biochemical pActivity 7.5)
PIDOLIC ACID: AMPC (biochemical pActivity 4.4); LMNA (biochemical pActivity 8.25); AMY2 (inhibitor)
diatrizoate: AMPC (biochemical pActivity 4.4); LMNA (biochemical pActivity 8.35)
PD230170: AMPC (biochemical pActivity 4.4); POLB (biochemical pActivity 4.55)
WAY-625182: AMPC (biochemical pActivity 4.4); POLB (biochemical pActivity 4.7); L3MBTL1 (biochemical pActivity 4.6)
WAY-335051: AMPC (biochemical pActivity 4.4); POLB (biochemical pActivity 6.85); ALDH1A1 (biochemical pActivity 4.4)
